# Caudal Regression Syndrome

Organism: Homo sapiens
Source: DisGeNET, all sources
Class: Congenital Abnormality

Score 0.3 or more (2):
- VANGL1 (VANGL planar cell polarity protein 1)
- FUZ (fuzzy planar cell polarity protein)

Score below 0.1, mostly text-mined (10):
- MNX1 (motor neuron and pancreas homeobox 1)
- PCSK5 (proprotein convertase subtilisin/kexin type 5)
- CYP26A1 (cytochrome P450 family 26 subfamily A member 1)
- GCK (glucokinase)
- GH1 (growth hormone 1)
- HNF4A (hepatocyte nuclear factor 4 alpha)
- SHH (sonic hedgehog signaling molecule)
- TBX1 (T-box transcription factor 1)
- LBX1 (ladybird homeobox 1)
- HPSE2 (heparanase 2 (inactive))

UMLS: C0300948
